Organism: Homo sapiens
Source: Harmonizome dataset GO Biological Process Annotations 2025
Set type: biological process
Association: gene-biological process associations from curated gene annotations
Measurement: association by literature curation

Genes (17):
BRDT, BTBD18, CCNA1, DDX4, DNMT3L, FOXJ2, FOXJ3, HSF2BP, ING3, MEIOC, MOV10L1, MYBL1, RPL10L, SLC25A31, SYCP3, TDRD9, ZSCAN21

Set: male meiosis I
A cell cycle process comprising the steps by which a cell progresses through male meiosis I, the first meiotic division in the male germline. (Gene Ontology, GO_0007141)
Link: http://amigo.geneontology.org/amigo/term/GO:0007141
